# oxidoreductase activity, acting on the CH-NH group of donors, quinone or similar compound as acceptor

Organism: Macaca mulatta
Source: Gene Ontology annotations
Aspect: molecular function
Evidence codes: IBA biological aspect of ancestor; IEA electronic annotation

Catalysis of an oxidation-reduction (redox) reaction in which a CH-NH group acts as a hydrogen or electron donor and reduces quinone or similar compound.

Genes annotated directly (1):
- PRODH2 (proline dehydrogenase 2): enables, IBA; IEA

Further genes annotated to more specific terms (4):
- AIFM2 (AIF family member 2)
- ETFDH (electron transfer flavoprotein dehydrogenase)
- LOC114670386 (proline dehydrogenase 1, mitochondrial)
- PRODH (proline dehydrogenase 1)

Identifier: GO:0016649
Parent terms: is a oxidoreductase activity, acting on the CH-NH group of donors
Child terms with annotated genes: electron-transferring-flavoprotein dehydrogenase activity (2); proline dehydrogenase activity (3)
